Testicular dysgenesis
Homo sapiens, Enrichr library DisGeNET

Set type: genes associated with a disease
Resource: https://www.disgenet.org

Genes (13):
AMH, CBX2, DHH, DMRT1, GATA4, HHAT, MAP3K1, NR0B1, NR5A1, SOX9, SRY, TSPYL1, WT1
